# RP11-158M2.2

Organism: Homo sapiens
Source: miEAA, NPInter mature

microRNAs (6):
- hsa-miR-485-3p
- hsa-miR-299-3p
- hsa-miR-320b
- hsa-miR-1224-3p
- hsa-miR-320c
- hsa-miR-488-3p
